embryonic morphogenesis
Drosophila melanogaster, Gene Ontology annotations

The process in which anatomical structures are generated and organized during the embryonic phase. The embryonic phase begins with zygote formation. The end of the embryonic phase is organism-specific. For example, it would be at birth for mammals, larval hatching for insects and seed dormancy in plants.

Identifier: GO:0048598
Synonyms: embryonic anatomical structure morphogenesis
Parent terms: is a anatomical structure morphogenesis; part of embryo development
Child terms with annotated genes: embryonic heart tube morphogenesis (4); heart rudiment morphogenesis (1); gastrulation (84); posterior midgut invagination (4); germ-band extension (10); germ-band shortening (19); initiation of dorsal closure (11); dorsal closure, elongation of leading edge cells (9); suture of dorsal opening (1); Malpighian tubule morphogenesis (43); head involution (37); embryonic body morphogenesis (1); morphogenesis of embryonic epithelium (123); dorsal closure, amnioserosa morphology change (11); embryonic organ morphogenesis (9); embryonic ectodermal digestive tract morphogenesis (4); embryonic foregut morphogenesis (3); embryonic hindgut morphogenesis (49); convergent extension involved in gastrulation (6)
Aspect: biological process
Evidence codes: IBA biological aspect of ancestor; IEA electronic annotation; IMP mutant phenotype

Genes annotated directly (7):
- PhKgamma (Phosphorylase kinase gamma): involved in, IMP PMID:7808409
- Dr (Drop): involved in, IBA
- CG41099 (uncharacterized protein): involved in, IMP PMID:23921440
- cno (canoe): involved in, IMP PMID:19596848
- Rok (Rho kinase): involved in, IBA
- Prm (Paramyosin): involved in, IBA
- Shrm (Shroom): involved in, IMP PMID:20549743

Genes annotated directly: involved in, IEA (7):
prg, Pak, sli, crb, N, Kr, dsh

Further genes annotated to more specific terms (221):
spi, Ptp61F, dpp, eve, l(1)sc, bin, Pkn, FER, bap, shd, thr, abd-A, sna, btsz, Nmt, Dok, Ndg, ed, Col4a1, shg, bowl, Mtl, twi, shn, sr,
Gbeta13F, mys, kuk, mam, mmy, fog, Rac1, Patj, ct, rhea, bsk, svp, smash, Btk, POSH, Mbs, Mmp2, trbl, zen, InR, emc, sob, slp1, rib, Rab30,
drm, scrib, Hakai, ric8a, dlg1, pum, amx, tsg, Mcr, chrb, Npc1b, vkg, pan, cta, Hn, peb, lwr, spo, srw, step, Jra, jumu, scb, Cdc42, stumps,
pyd, tld, tup, run, Sac1, fliI, stg, ush, wg, scyl, Rap1, ase, upd1, fand, sog, kay, 5-HT2A, par-6, S, ena, Ggamma1, robo1, hid, RhoGAP71E, gd,
jar, raw, shot, alpha-Cat, Ubx, pim, sdt, smog, pyr, cbt, Pld, knk, Myo10A, ths, hep, kkv, Rac2, Traf4, hop, Inx3, byn, sage, mbc, Traf6, sgl,
srp, l(2)gl, gbb, Dronc, jeb, Rho1, CG13427, Egfr, pbl, cv-c, alph, btd, Src42A, Gprk2, hkb, htl, sfl, sad, Z600, Inx2, put, tsh, Ack, ecd, Pvf1,
pnt, Raf, Dtg, wntD, Smurf, odd, wol, trh, nst, Nrx-IV, lncRNA:acal, stck, Vav, arm, barr, T48, fkh, Prosalpha6, Abl, Ras85D, Shark, aop, baz, Sec61alpha, Lac,
dib, puc, pcm, gol, mthl1, Irp-1A, RhoGEF2, slpr, lin, ac, EcR, cora, msn, Rab11, rho, chic, sqh, crn, Ack-like, aPKC, Tak1, Dad, SPARC, scw, RhoGAP68F,
sinu, PDZ-GEF, Cka, nullo, Mmp1, yrt, tkv, Lkb1, sala, Rab5, Dab, tnc, tor, tin, ea, zip, Pvr, cad, scaf, LanB1, Drp1
